# cellular response to estradiol stimulus

Organism: Xenopus laevis
Source: Gene Ontology annotations
Aspect: biological process
Evidence codes: IEA electronic annotation; ISS sequence or structural similarity

Any process that results in a change in state or activity of a cell (in terms of movement, secretion, enzyme production, gene expression, etc.) as a result of stimulus by estradiol, a C18 steroid hormone hydroxylated at C3 and C17 that acts as a potent estrogen.

Genes annotated directly (5):
- esr2.L (estrogen receptor 2 L homeolog): acts upstream of or within, IEA
- gper1.L (G protein-coupled estrogen receptor 1 L homeolog): acts upstream of or within, IEA
- gper1.S (G protein-coupled estrogen receptor 1 S homeolog): acts upstream of or within, IEA
- myod1.L (myogenic differentiation 1 L homeolog): acts upstream of or within, ISS
- myod1.S (myogenic differentiation 1 S homeolog): acts upstream of or within, ISS

Identifier: GO:0071392
Synonyms: cellular response to E2 stimulus
Parent terms: is a response to estradiol; is a cellular response to lipid; is a cellular response to oxygen-containing compound
